NFKBIZ
Homo sapiens, Harmonizome dataset Pathway Commons Protein-Protein Interactions

nuclear factor of kappa light polypeptide gene enhancer in B-cells inhibitor, zeta. This gene is a member of the ankyrin-repeat family and is induced by lipopolysaccharide (LPS). The C-terminal portion of the encoded product which contains the ankyrin repeats, shares high sequence similarity with the I kappa B family of proteins. The latter are known to play a role in inflammatory responses to LPS by their interaction with NF-B proteins through ankyrin-repeat domains. Studies in mouse indicate that this gene product is one of the nuclear I kappa B proteins and an activator of IL-6 production. Two transcript variants encoding different isoforms have been found for this gene. [provided by RefSeq, Jul 2008] (NCBI Entrez Gene Database, 64332)

Link: http://www.ncbi.nlm.nih.gov/gene/64332
Set type: interacting protein
Association: protein-protein associations from low-throughput or high-throughput protein-protein interaction data
Measurement: association by data aggregation

Genes (3):
NFKB1, NFKB2, STAT3
